# Cerebellum (part 4 of 5)

Organism: Homo sapiens
Source: Enrichr library Jensen TISSUES
Set type: genes or proteins expressed in a tissue or cell type
Resource: http://tissues.jensenlab.org/

Genes, continued:
PDS5A, PDS5B, PDSS1, PDSS2, PDXDC1, PDXK, PDXP, PDYN, PDZD11, PDZD2, PDZD4, PDZD7, PDZD8, PDZD9, PDZK1, PDZK1IP1, PDZRN3, PDZRN4, PEA15, PEAK1, PEAK3, PEAR1, PEBP1, PEBP4, PECR,
PEDS1, PEF1, PEG10, PEG3, PELI1, PELI2, PELI3, PELO, PELP1, PEMT, PENK, PEPD, PER1, PER2, PER3, PERM1, PES1, PET117, PEX1, PEX10, PEX11A, PEX11B, PEX12, PEX13, PEX14,
PEX16, PEX19, PEX2, PEX26, PEX3, PEX39, PEX5, PEX5L, PEX6, PEX7, PF4, PF4V1, PFAS, PFDN1, PFDN2, PFDN4, PFDN5, PFDN6, PFKFB3, PFKFB4, PFKL, PFKM, PFKP, PFN1, PFN2,
PFN3, PGAM1, PGAM2, PGAM4, PGAP1, PGAP2, PGAP3, PGAP4, PGAP6, PGBD1, PGBD2, PGBD3, PGBD5, PGC, PGD, PGGHG, PGGT1B, PGK1, PGLS, PGLYRP1, PGLYRP2, PGLYRP3, PGM1, PGM2, PGM2L1,
PGM3, PGM5, PGP, PGPEP1, PGPEP1L, PGR, PGRMC1, PGRMC2, PGS1, PHACTR1, PHACTR2, PHACTR3, PHAF1, PHAX, PHB1, PHB2, PHC1, PHC2, PHC3, PHETA2, PHEX, PHF1, PHF10, PHF11, PHF12,
PHF13, PHF14, PHF19, PHF2, PHF20, PHF20L1, PHF21A, PHF23, PHF24, PHF3, PHF5A, PHF6, PHF7, PHF8, PHGDH, PHIP, PHKA1, PHKA2, PHKB, PHKG1, PHKG2, PHLDA1, PHLDA2, PHLDA3, PHLDB1,
PHLDB2, PHLDB3, PHLPP1, PHLPP2, PHOSPHO1, PHOSPHO2, PHPT1, PHRF1, PHTF1, PHTF2, PHYH, PHYHD1, PHYHIP, PHYKPL, PI15, PI16, PI4K2B, PI4KA, PI4KB, PIANP, PIAS1, PIAS2, PIAS4, PICALM, PICK1,
PID1, PIDD1, PIERCE1, PIF1, PIGA, PIGB, PIGC, PIGF, PIGG, PIGH, PIGK, PIGL, PIGM, PIGN, PIGO, PIGP, PIGQ, PIGR, PIGS, PIGT, PIGU, PIGV, PIGW, PIGX, PIGZ,
PIH1D1, PIK3C2A, PIK3C2B, PIK3C3, PIK3CA, PIK3CB, PIK3CD, PIK3CD-AS1, PIK3IP1, PIK3R1, PIK3R2, PIK3R3, PIK3R4, PIKFYVE, PILRA, PILRB, PIM2, PIMREG, PIN1, PIN4, PINK1, PIP, PIP4K2A, PIP4K2B, PIP4K2C,
PIP4P1, PIP4P2, PIP5K1A, PIP5K1B, PIP5K1C, PIPOX, PIR, PISD, PITHD1, PITPNA, PITPNB, PITPNC1, PITPNM1, PITPNM2, PITPNM3, PITRM1, PITX1, PITX3, PIWIL1, PIWIL4, PJA1, PJA2, PJVK, PKD1, PKD1L1,
PKD1L1-AS1, PKD2, PKD2L2, PKDCC, PKDREJ, PKHD1, PKHD1L1, PKIA, PKIB, PKIG, PKM, PKMYT1, PKN1, PKN2, PKN3, PKNOX1, PKNOX2, PKP1, PKP2, PKP4, PLA1A, PLA2G10, PLA2G12A, PLA2G12B, PLA2G15,
PLA2G1B, PLA2G2A, PLA2G2C, PLA2G2D, PLA2G3, PLA2G4A, PLA2G4C, PLA2G5, PLA2G6, PLA2G7, PLA2R1, PLAA, PLAAT1, PLAAT2, PLAAT3, PLAAT4, PLAAT5, PLAC9, PLAGL2, PLAT, PLAUR, PLB1, PLBD2, PLCB1, PLCB2,
PLCB3, PLCB4, PLCD1, PLCD3, PLCD4, PLCE1, PLCG1, PLCG2, PLCH1, PLCL1, PLCL2, PLCXD1, PLCXD2, PLCXD3, PLD1, PLD2, PLD3, PLD4, PLD5, PLD6, PLEC, PLEK2, PLEKHA1, PLEKHA2, PLEKHA3,
PLEKHA4, PLEKHA5, PLEKHA6, PLEKHA7, PLEKHB1, PLEKHB2, PLEKHD1, PLEKHF1, PLEKHF2, PLEKHG1, PLEKHG2, PLEKHG4, PLEKHG5, PLEKHH1, PLEKHH2, PLEKHH3, PLEKHJ1, PLEKHM1, PLEKHM2, PLEKHM3, PLEKHN1, PLEKHO1, PLEKHO2, PLEKHS1, PLET1,
PLG, PLGLB1, PLGRKT, PLIN1, PLIN2, PLIN3, PLK1, PLK2, PLK3, PLK4, PLK5, PLLP, PLN, PLOD1, PLOD2, PLOD3, PLP1, PLP2, PLPBP, PLPP1, PLPP2, PLPP3, PLPP4, PLPP5, PLPP7,
PLPPR2, PLPPR3, PLPPR4, PLPPR5, PLRG1, PLS3, PLSCR4, PLSCR5, PLTP, PLXDC1, PLXDC2, PLXNA1, PLXNA2, PLXNA3, PLXNA4, PLXNB1, PLXNB2, PLXNB3, PLXNC1, PLXND1, PM20D2, PMAIP1, PMCH, PMFBP1, PML,
PMM1, PMM2, PMP2, PMP22, PMPCA, PMPCB, PMS1, PMS2, PMVK, PNCK, PNISR, PNKD, PNKP, PNLDC1, PNLIP, PNLIPRP3, PNMA1, PNMA2, PNMA6A, PNMA8A, PNMA8B, PNMT, PNN, PNO1, PNP,
PNPLA1, PNPLA2, PNPLA4, PNPLA5, PNPLA6, PNPLA7, PNPLA8, PNPO, PNPT1, PNRC1, PNRC2, POC1A, POC1B, POC5, PODN, PODNL1, PODXL, PODXL2, POFUT2, POFUT3, POFUT4, POGK, POGLUT1, POGLUT2, POGLUT3,
POGZ, POLA1, POLA2, POLB, POLD1, POLD2, POLD3, POLD4, POLDIP3, POLE, POLE2, POLE3, POLE4, POLG, POLH, POLI, POLK, POLL, POLM, POLQ, POLR1A, POLR1B, POLR1C, POLR1D, POLR1E,
POLR1F, POLR1G, POLR2A, POLR2B, POLR2C, POLR2D, POLR2E, POLR2F, POLR2G, POLR2H, POLR2I, POLR2J, POLR2K, POLR2L, POLR3A, POLR3B, POLR3C, POLR3D, POLR3E, POLR3F, POLR3G, POLR3GL, POLR3H, POLR3K, POLRMT,
POM121, POM121C, POM121L12, POM121L2, POMC, POMGNT1, POMGNT2, POMK, POMP, POMT1, POMT2, POMZP3, PON1, PON2, POP1, POP4, POP7, POPDC1, POPDC2, POPDC3, POR, PORCN, POSTN, POTEB, POTEC,
POTEE, POTEF, POTEG, POTEH, POTEI, POTEJ, POU2AF1, POU2AF2, POU2F1, POU2F2, POU2F3, POU3F1, POU3F4, POU4F3, POU5F1, POU6F1, POU6F2, PP13004, PP2D1, PPA1, PPA2, PPAN-P2RY11, PPARD, PPARG, PPARGC1A,
PPARGC1B, PPAT, PPCDC, PPCS, PPDPF, PPDPFL, PPEF1, PPFIA1, PPFIA2, PPFIA3, PPFIA4, PPFIBP2, PPHLN1, PPIA, PPIB, PPID, PPIE, PPIF, PPIG, PPIH, PPIL1, PPIL2, PPIL3, PPIL4, PPIP5K1,
PPIP5K2, PPM1A, PPM1B, PPM1D, PPM1E, PPM1F, PPM1G, PPM1H, PPM1J, PPM1K, PPM1L, PPM1M, PPM1N, PPME1, PPOX, PPP1CA, PPP1CB, PPP1CC, PPP1R10, PPP1R11, PPP1R12A, PPP1R12B, PPP1R12C, PPP1R13B, PPP1R13L,
PPP1R14A, PPP1R14B, PPP1R14C, PPP1R15A, PPP1R15B, PPP1R16A, PPP1R16B, PPP1R17, PPP1R1A, PPP1R1B, PPP1R1C, PPP1R2, PPP1R21, PPP1R26, PPP1R27, PPP1R35, PPP1R36, PPP1R37, PPP1R3A, PPP1R3B, PPP1R3C, PPP1R3D, PPP1R3E, PPP1R3F, PPP1R42,
PPP1R7, PPP1R8, PPP1R9A, PPP2CA, PPP2CB, PPP2R1A, PPP2R1B, PPP2R2A, PPP2R2B, PPP2R2C, PPP2R2D, PPP2R3A, PPP2R3C, PPP2R5A, PPP2R5B, PPP2R5C, PPP2R5D, PPP2R5E, PPP3CA, PPP3CB, PPP3CC, PPP3R2, PPP4C, PPP4R1, PPP4R1L,
PPP4R2, PPP4R3A, PPP4R3B, PPP4R4, PPP5C, PPP6C, PPP6R1, PPP6R2, PPP6R3, PPRC1, PPT1, PPT2, PPTC7, PPWD1, PPY, PQBP1, PRAC1, PRADC1, PRAF2, PRAG1, PRAM1, PRAMEF7, PRAMEF8, PRAP1, PRC1,
PRCC, PRCP, PRDM1, PRDM10, PRDM11, PRDM14, PRDM15, PRDM2, PRDM4, PRDM5, PRDM6, PRDM8, PRDX1, PRDX2, PRDX3, PRDX4, PRDX5, PRDX6, PREB, PRELID1, PRELID2, PRELID3B, PREP, PREPL, PREX1,
PREX2, PRICKLE1, PRICKLE2, PRICKLE3, PRICKLE4, PRIMPOL, PRKAA1, PRKAA2, PRKAB1, PRKAB2, PRKACA, PRKACB, PRKACG, PRKAG1, PRKAG2, PRKAR1A, PRKAR1B, PRKAR2A, PRKAR2B, PRKCA, PRKCB, PRKCD, PRKCE, PRKCG, PRKCH,
PRKCI, PRKCQ, PRKCSH, PRKCZ, PRKD1, PRKD3, PRKDC, PRKG1, PRKG2, PRKN, PRKRA, PRKRIP1, PRKX, PRLH, PRM1, PRM2, PRM3, PRMT1, PRMT2, PRMT2IP, PRMT3, PRMT5, PRMT6, PRMT7, PRMT8,
PRMT9, PRNP, PROC, PROCA1, PRODH, PROK1, PROK2, PROKR1, PROKR2, PROM1, PROM2, PRORP, PROS1, PROSER1, PROSER2, PROSER3, PROX1, PROX2, PROZ, PRP4K, PRPF18, PRPF19, PRPF3, PRPF31, PRPF38A,
PRPF38B, PRPF39, PRPF4, PRPF40A, PRPF40B, PRPF6, PRPF8, PRPH2, PRPS1, PRPSAP1, PRPSAP2, PRR11, PRR12, PRR13, PRR14, PRR14L, PRR15, PRR15L, PRR16, PRR18, PRR21, PRR25, PRR29, PRR3, PRR30,
PRR32, PRR33, PRR35, PRR4, PRR7, PRRC1, PRRC2A, PRRC2B, PRRC2C, PRRG1, PRRG3, PRRG4, PRRT1, PRRT2, PRRT3, PRRT4, PRRX1, PRRX2, PRSS12, PRSS23, PRSS27, PRSS3, PRSS36, PRSS37, PRSS42P,
PRSS48, PRSS50, PRSS53, PRSS54, PRSS55, PRSS57, PRSS8, PRTFDC1, PRTG, PRTN3, PRUNE1, PRUNE2, PRXL2B, PRXL2C, PSAP, PSAPL1, PSAT1, PSD, PSD2, PSD3, PSD4, PSEN1, PSEN2, PSENEN, PSG11,
PSIP1, PSKH1, PSKH2, PSMA1, PSMA2, PSMA3, PSMA4, PSMA5, PSMA6, PSMA7, PSMA8, PSMB1, PSMB10, PSMB11, PSMB2, PSMB3, PSMB4, PSMB5, PSMB6, PSMB7, PSMC1, PSMC2, PSMC3, PSMC3IP, PSMC4,
PSMC5, PSMC6, PSMD1, PSMD10, PSMD11, PSMD12, PSMD13, PSMD14, PSMD2, PSMD3, PSMD4, PSMD5, PSMD6, PSMD7, PSMD8, PSMD9, PSME1, PSME2, PSME3, PSME3IP1, PSME4, PSMF1, PSMG1, PSMG2, PSMG3,
PSORS1C2, PSPC1, PSPH, PSPN, PSRC1, PSTK, PSTPIP2, PTAFR, PTAR1, PTBP1, PTBP2, PTBP3, PTCD1, PTCD2, PTCD3, PTCH1, PTCH2, PTCHD1, PTCHD3, PTCHD4, PTDSS1, PTDSS2, PTEN, PTER, PTF1A,
PTGDS, PTGER1, PTGER4, PTGES, PTGES2, PTGES3, PTGES3L-AARSD1, PTGFRN, PTGIR, PTGIS, PTGR1, PTGR2, PTGR3, PTGS1, PTH1R, PTHLH, PTK2, PTK2B, PTK6, PTK7, PTMA, PTMS, PTN, PTOV1, PTP4A1,
PTP4A2, PTPA, PTPDC1, PTPMT1, PTPN1, PTPN11, PTPN12, PTPN13, PTPN14, PTPN18, PTPN2, PTPN20, PTPN21, PTPN22, PTPN23, PTPN3, PTPN4, PTPN6, PTPN7, PTPN9, PTPRA, PTPRB, PTPRC, PTPRCAP, PTPRD,
PTPRE, PTPRF, PTPRG, PTPRH, PTPRJ, PTPRK, PTPRM, PTPRN, PTPRN2, PTPRQ, PTPRR, PTPRS, PTPRT, PTPRU, PTPRZ1, PTRH1, PTRH2, PTRHD1, PTS, PTTG1, PTTG1IP, PUF60, PUM1, PUM2, PUM3,
PURA, PURB, PURG, PUS1, PUS10, PUS3, PUS7, PUS7L, PUSL1, PVALB, PVR, PVRIG, PWP1, PWP2, PWWP2A, PWWP3B, PXDC1, PXDN, PXDNL, PXK, PXMP2, PXMP4, PXN, PXT1, PXYLP1,
PYCARD, PYCR1, PYCR3, PYDC1, PYGB, PYGL, PYGM, PYGO1, PYGO2, PYHIN1, PYM1, PYROXD1, PYROXD2, PYURF, PZP, Q5VXX5, Q5XPU7, Q6ZRK0, Q6ZRL6, Q6ZUH9, Q86TS6, Q86VG7, Q8NAS8, Q8NAT4, Q8NAX6,
Q96NP5, Q9H351, Q9H388, Q9H3C3, Q9HAZ8, Q9P184, Q9P1D0, Q9P1L5, Q9UHT0, QARS, QDPR, QKI, QNG1, QPCT, QPCTL, QRFP, QRICH1, QRICH2, QRSL1, QSER1, QSOX1, QSOX2, QTGAL, QTMAN, QTRT1,
QTRT2, R3HCC1, R3HCC1L, R3HDM1, R3HDM2, R3HDM4, RAB10, RAB11A, RAB11B, RAB11FIP1, RAB11FIP2, RAB11FIP3, RAB11FIP5, RAB12, RAB13, RAB14, RAB15, RAB17, RAB18, RAB19, RAB1A, RAB1B, RAB20, RAB21, RAB22A,
RAB23, RAB26, RAB27A, RAB27B, RAB28, RAB29, RAB2A, RAB2B, RAB30, RAB31, RAB33A, RAB33B, RAB34, RAB35, RAB39A, RAB39B, RAB3A, RAB3C, RAB3D, RAB3GAP1, RAB3GAP2, RAB3IL1, RAB3IP, RAB40B, RAB40C,
RAB41, RAB4A, RAB4BP, RAB5A, RAB5B, RAB5C, RAB6A, RAB6B, RAB6C, RAB7A, RAB8A, RAB9A, RAB9B, RABAC1, RABEP1, RABEP2, RABEPK, RABGAP1, RABGAP1L, RABGGTA, RABGGTB, RABIF, RABL2A, RABL3, RABL6,
RAC1, RAC2, RACK1, RAD1, RAD17, RAD18, RAD21, RAD23A, RAD23B, RAD50, RAD51, RAD51AP2, RAD51C, RAD51D, RAD52, RAD54B, RAD54L, RAD54L2, RAD9A, RAD9B, RADIL, RADX, RAE1, RAET1E, RAF1,
RAG2, RAI1, RAI14, RAI2, RALA, RALB, RALBP1, RALGAPA1, RALGAPA2, RALGAPB, RALGDS, RALGPS1, RALGPS2, RALY, RALYL, RAMAC, RAMP1, RAMP2, RAMP3, RAN, RANBP1, RANBP10, RANBP17, RANBP2, RANBP3,
RANBP3L, RANBP6, RANBP9, RANGAP1, RANGRF, RAP1A, RAP1B, RAP1GAP, RAP1GAP2, RAP1GDS1, RAP2A, RAPGEF1, RAPGEF2, RAPGEF3, RAPGEF4, RAPGEF5, RAPGEFL1, RAPH1, RARB, RARG, RARRES1, RARRES2, RARS1, RARS2, RASA1,
RASA2, RASA3, RASA4, RASAL1, RASAL2, RASAL3, RASD1, RASD2, RASEF, RASGEF1A, RASGEF1C, RASGRF1, RASGRF2, RASGRP1, RASGRP2, RASGRP4, RASL10A, RASL11A, RASL11B, RASSF1, RASSF2, RASSF3, RASSF4, RASSF5, RASSF7,
RASSF8, RASSF9, RAVER2, RB1, RB1CC1, RBAK, RBBP4, RBBP5, RBBP6, RBBP7, RBBP8, RBBP8NL, RBBP9, RBCK1, RBFA, RBFOX2, RBFOX3, RBIS, RBKS, RBL1, RBL2, RBM10, RBM12, RBM12B, RBM12B-AS1,
RBM14, RBM15, RBM15B, RBM17, RBM18, RBM19, RBM20, RBM22, RBM23, RBM25, RBM26, RBM27, RBM28, RBM3, RBM33, RBM34, RBM38, RBM39, RBM41, RBM42, RBM43, RBM44, RBM45, RBM46, RBM48,
RBM4B, RBM5, RBM6, RBM7, RBM8A, RBMS1, RBMS2, RBMS3, RBMX, RBMX2, RBMXL1, RBMXL3, RBP1, RBP4, RBP5, RBP7, RBPJ, RBPJL, RBSN, RC3H1, RC3H2, RCAN1, RCAN2, RCAN3, RCBTB1,
RCBTB2, RCC1, RCC1L, RCC2, RCCD1, RCE1, RCHY1, RCN1, RCN2, RCN3, RCOR1, RCOR2, RCOR3, RCSD1, RDH11, RDH13, RDH14, RDM1, RDX, REC114, REC8, RECK, RECQL, RECQL5, REDIC1,
REEP1, REEP2, REEP3, REEP5, REEP6, REG3G, REL, RELA, RELB, RELCH, RELL1, RELL2, RELN, RELT, REM1, REM2, REN, REP15, REPIN1, REPS1, REPS2, RER1, RERE, RERG, RERGL,
RESF1, RESP18, REST, RET, RETNLB, RETREG1, RETREG2, RETREG3, RETSAT, REV1, REV3L, REX1BD, REXO1, REXO1L11P, REXO2, REXO4, RFC1, RFC2, RFC3, RFC4, RFC5, RFESD, RFFL, RFK, RFNG,
RFPL1, RFPL2, RFPL3, RFPL4A, RFT1, RFTN2, RFWD3, RFX1, RFX3, RFX4, RFX5, RFX6, RFX7, RFXANK, RFXAP, RGCC, RGL1, RGL3, RGL4, RGMA, RGMB, RGN, RGP1, RGPD1, RGPD3,
RGPD4, RGPD6, RGPD8, RGS10, RGS11, RGS12, RGS14, RGS17, RGS18, RGS2, RGS22, RGS3, RGS5, RGS6, RGS7, RGS7BP, RGS8, RGS9BP, RHAG, RHBDD1, RHBDD2, RHBDD3, RHBDF2, RHBDL1, RHBDL2,
RHBG, RHCE, RHD, RHEB, RHEBL1, RHEX, RHNO1, RHOA, RHOB, RHOBTB1, RHOBTB2, RHOBTB3, RHOC, RHOD, RHOF, RHOG, RHOH, RHOJ, RHOQ, RHOT1, RHOT2, RHOU, RHOXF2, RHPN1, RHPN2,
RIBC1, RIBC2, RIC1, RIC3, RIC8A, RIC8B, RICTOR, RIF1, RIGI, RIIAD1, RILP, RILPL1, RILPL2, RIMBP2, RIMBP3, RIMBP3B, RIMBP3C, RIMKLA, RIMKLB, RIMOC1, RIMS1, RIMS2, RIMS3, RIMS4, RIN1,
RIN2, RIN3, RING1, RINL, RINT1, RIOK1, RIOK2, RIOK3, RIOX2, RIPK1, RIPK2, RIPK3, RIPK4, RIPOR1, RIPOR2, RIPOR3, RIPPLY1, RIPPLY3, RIT1, RIT2, RITA1, RLF, RLIG1, RLIM, RLN3,
RMC1, RMDN1, RMDN2, RMDN3, RMI1, RMI2, RMND1, RMND5A, RMND5B, RMP64, RNASE1, RNASE11, RNASE7, RNASEH1, RNASEH2A, RNASEH2B, RNASEH2C, RNASEK, RNASEK-C17orf49, RNASEL, RND2, RNF10, RNF103, RNF11, RNF111,
RNF112, RNF113A, RNF113B, RNF114, RNF115, RNF121, RNF122, RNF123, RNF125, RNF126, RNF128, RNF13, RNF130, RNF133, RNF135, RNF138, RNF139, RNF14, RNF141, RNF144A, RNF145, RNF146, RNF148, RNF149, RNF150,
RNF151, RNF152, RNF157, RNF166, RNF167, RNF168, RNF169, RNF17, RNF170, RNF175, RNF180, RNF181, RNF182, RNF183, RNF185, RNF186, RNF187, RNF19A, RNF19B, RNF2, RNF20, RNF207, RNF208, RNF212, RNF213,
RNF214, RNF215, RNF216, RNF217, RNF220, RNF24, RNF25, RNF26, RNF31, RNF32, RNF38, RNF4, RNF40, RNF41, RNF43, RNF44, RNF5, RNF6, RNF7, RNF8, RNFT1, RNFT2, RNGTT, RNH1, RNLS,
RNMT, RNPEP, RNPEPL1, RNPS1, RO60, ROBO1, ROBO2, ROBO3, ROCK1, ROCK2, ROGDI, ROMO1, ROPN1, ROPN1B, ROR1, ROR2, RORA, RORB, RORC, ROS1, RP1-241P17, RP1L1, RP9, RPA1, RPA2,
RPA3, RPAIN, RPAP1, RPAP2, RPAP3, RPE, RPF1, RPF2, RPGR, RPGRIP1, RPH3A, RPIA, RPL10, RPL10A, RPL10L, RPL11, RPL12, RPL13, RPL13A, RPL14, RPL15, RPL17-C18orf32, RPL18, RPL18A, RPL19,
RPL21, RPL22, RPL23, RPL23A, RPL24, RPL26, RPL26L1, RPL27, RPL27A, RPL28, RPL29, RPL3, RPL30, RPL31, RPL32, RPL34, RPL35, RPL35A, RPL36, RPL36A, RPL36AL, RPL37, RPL37A, RPL38, RPL39,
RPL39L, RPL4, RPL41, RPL5, RPL6, RPL7, RPL8, RPL9, RPLP0, RPLP1, RPLP2, RPN1, RPN2, RPP14, RPP21, RPP25, RPP25L, RPP30, RPP38, RPP38-DT, RPP40, RPRD1A, RPRD1B, RPRD2, RPS10,
RPS11, RPS12, RPS13, RPS14, RPS15, RPS15A, RPS16, RPS17, RPS18, RPS19, RPS19BP1, RPS2, RPS20, RPS21, RPS23, RPS24, RPS25, RPS26, RPS27, RPS27A, RPS27L, RPS28, RPS29, RPS3, RPS3A,
RPS4X, RPS4Y1, RPS4Y2, RPS5, RPS6, RPS6KA1, RPS6KA2, RPS6KA3, RPS6KA4, RPS6KA5, RPS6KA6, RPS6KB1, RPS6KB2, RPS6KC1, RPS6KL1, RPS7, RPS8, RPS9, RPSA, RPTOR, RPUSD1, RPUSD2, RPUSD3, RPUSD4, RRAD,
RRAGA, RRAGB, RRAGC, RRAGD, RRAS, RRAS2, RRBP1, RREB1, RRH, RRM1, RRM2, RRM2B, RRN3, RRP1, RRP12, RRP15, RRP1B, RRP36, RRP7A, RRP8, RRP9, RRS1, RSAD1, RSBN1, RSBN1L,
RSF1, RSKR, RSL1D1, RSL24D1, RSPH1, RSPH10B, RSPH10B2, RSPH14, RSPH3, RSPH4A, RSPH6A, RSPH9, RSPO1, RSPO2, RSPO3, RSPRY1, RSRC1, RSRC2, RSRP1, RSU1, RTBDN, RTCA, RTCB, RTEL1-TNFRSF6B, RTF1,
RTF2, RTKN, RTL10, RTL3, RTL4, RTL5, RTL6, RTL8A, RTL8B, RTL8C, RTL9, RTN1, RTN2, RTN3, RTN4, RTN4IP1, RTN4R, RTN4RL1, RTN4RL2, RTP2, RTP3, RTP4, RTP5, RTRAF, RTTN,
RUBCNL, RUFY1, RUFY2, RUFY3, RUFY4, RUNDC1, RUNDC3A, RUNDC3B, RUNX1, RUNX1T1, RUNX3, RUSC1, RUSC2, RUSF1, RUVBL1, RUVBL2, RWDD1, RWDD2A, RWDD2B, RWDD3, RWDD4, RXFP1, RXFP3, RXRA, RXRB,
RXRG, RYBP, RYK, RYR1, RYR2, RYR3, S100A1, S100A10, S100A11, S100A13, S100A16, S100A2, S100A5, S100A6, S100B, S100G, S100P, S100PBP, S100Z, S1PR1, S1PR4, SAA1, SAAL1, SAC3D1, SACK1A,
SACK1B, SACK1C, SACK1G, SACK1H, SACM1L, SACS, SAE1, SAFB, SAFB2, SAGE1, SALL1, SALL2, SALL4, SAMD1, SAMD10, SAMD11, SAMD12, SAMD13, SAMD14, SAMD15, SAMD3, SAMD4A, SAMD4B, SAMD7, SAMD8,
SAMD9, SAMD9L, SAMHD1, SAMM50, SAMSN1, SAMTOR, SANBR, SAP130, SAP18, SAP30, SAP30BP, SAP30L, SAPCD1, SAR1A, SAR1B, SARAF, SARDH, SARM1, SARNP, SARS1, SARS2, SART1, SART3, SASH1, SASH3,
SAT1, SAT2, SATB1, SATL1, SAV1, SAXO1, SAXO2, SAXO4, SAXO5, SAXO6, SAYSD1, SBDS, SBF1, SBF2, SBK2, SBNO1, SBNO2, SBSPON, SC5D, SCAF1, SCAF11, SCAF4, SCAF8, SCAI, SCAMP2,
SCAMP3, SCAMP4, SCAMP5, SCAND1, SCAND3, SCAP, SCAPER, SCARA3, SCARA5, SCARB1, SCARB2, SCARF1, SCARF2, SCCPDH, SCD, SCD5, SCEL, SCFD1, SCFD2, SCG2, SCG3, SCG5, SCGB1C1, SCGB1D2, SCGB1D4,
SCGB2B2, SCGB3A1, SCGN, SCIMP, SCIN, SCLT1, SCLY, SCMH1, SCN10A, SCN11A, SCN1A, SCN1B, SCN2A, SCN2B, SCN3A, SCN3B, SCN4A, SCN4B, SCN7A, SCN8A, SCN9A, SCNM1, SCNN1A, SCNN1B, SCNN1D,
SCNN1G, SCO1, SCO2, SCOC, SCP2, SCP2D1, SCP2D1-AS1, SCPEP1, SCRG1, SCRIB, SCRN1, SCRN2, SCRN3, SCRT1, SCRT2, SCUBE2, SCUBE3, SCX, SCYL1, SCYL2, SCYL3, SDAD1, SDC2, SDC3, SDC4,
SDCBP, SDCBP2, SDCCAG8, SDE2, SDF2, SDF2L1, SDF4, SDHA, SDHAF1, SDHAF2, SDHAF3, SDHAF4, SDHB, SDHC, SDHD, SDK1, SDK2, SDR39U1, SDR42E1, SDR42E2, SDR9C7, SDS, SDSL, SEBOX, SEC11A,
SEC11C, SEC13, SEC14L1, SEC14L2, SEC14L5, SEC16A, SEC16B, SEC22A, SEC22C, SEC23A, SEC23B, SEC23IP, SEC24A, SEC24B, SEC24C, SEC24D, SEC31A, SEC31B, SEC61A1, SEC61A2, SEC61B, SEC61G, SEC62, SEC63, SECISBP2,
SECISBP2L, SECTM1, SEH1L, SEL1L, SEL1L2, SEL1L3, SELENBP1, SELENOF, SELENOH, SELENOI, SELENOK, SELENOM, SELENON, SELENOO, SELENOS, SELENOT, SELENOW, SELP, SELPLG, SEM1, SEMA3A, SEMA3C, SEMA3E, SEMA3F, SEMA3G,
SEMA4A, SEMA4B, SEMA4C, SEMA4D, SEMA4F, SEMA4G, SEMA5A, SEMA5B, SEMA6A, SEMA6B, SEMA6D, SEMA7A, SEMG1, SEMG2, SENP1, SENP2, SENP3, SENP6, SENP7, SENP8, SEPHS1, SEPHS2, SEPTIN1, SEPTIN10, SEPTIN11,
SEPTIN12, SEPTIN14, SEPTIN2, SEPTIN3, SEPTIN4, SEPTIN5, SEPTIN6, SEPTIN7, SEPTIN8, SEPTIN9, SERAC1, SERBP1, SERF1A, SERF1B, SERF2, SERGEF, SERHL2, SERINC1, SERINC2, SERINC3, SERINC4, SERINC5, SERP1, SERP2, SERPINA1,
SERPINA3, SERPINA7, SERPINB1, SERPINB10, SERPINB12, SERPINB13, SERPINB5, SERPINB6, SERPINB9, SERPINC1, SERPIND1, SERPINE1, SERPINE2, SERPINF1, SERPINF2, SERPING1, SERPINI1, SERTAD1, SERTAD2, SERTAD4, SESN1, SESN2, SESN3, SESTD1, SET,
SETBP1, SETD1A, SETD1B, SETD2, SETD3, SETD4, SETD5, SETD6, SETD7, SETD9, SETDB1, SETDB2, SETMAR, SETX, SEZ6, SEZ6L, SEZ6L2, SF1, SF3A1, SF3A2, SF3A3, SF3B1, SF3B2, SF3B3, SF3B4,
SF3B5, SF3B6, SFI1, SFMBT1, SFMBT2, SFN, SFPQ, SFR1, SFRP1, SFSWAP, SFT2D1, SFT2D2, SFT2D3, SFTPA1, SFTPA2, SFTPB, SFTPC, SFXN1, SFXN2, SFXN3, SFXN4, SFXN5, SGCA, SGCB, SGCE,
SGCG, SGF29, SGIP1, SGK1, SGK2, SGMS1, SGMS2, SGO1, SGPL1, SGPP1, SGPP2, SGSH, SGSM1, SGSM2, SGSM3, SGTA, SGTB, SH2B1, SH2B2, SH2B3, SH2D1B, SH2D2A, SH2D3A, SH2D3C, SH2D4A,
SH2D4B, SH2D5, SH2D7, SH3BGRL, SH3BGRL2, SH3BGRL3, SH3BP2, SH3BP4, SH3BP5, SH3BP5L, SH3D19, SH3GL1, SH3GL2, SH3GL3, SH3GLB1, SH3GLB2, SH3KBP1, SH3PXD2A, SH3PXD2B, SH3RF2, SH3RF3, SH3TC1, SH3TC2, SH3YL1, SHANK1,
SHANK2, SHANK3, SHARPIN, SHB, SHC1, SHC2, SHC3, SHCBP1, SHE, SHF, SHFL, SHH, SHISA2, SHISA3, SHISA4, SHISA5, SHISA6, SHISAL1, SHISAL2B, SHKBP1, SHLD1, SHLD2, SHMT1, SHMT2, SHOC2,
SHPK, SHPRH, SHQ1, SHROOM1, SHROOM2, SHROOM3, SHROOM4, SHTN1, SIAE, SIAH1, SIAH2, SIAH3, SIDT1, SIDT2, SIGLEC5, SIGLEC7, SIGLEC8, SIGLEC9, SIGLECL1, SIGMAR1, SIK1, SIK2, SIK3, SIKE1, SIM1,
SIM2, SIMC1, SIN3A, SIN3B, SINHCAF, SIPA1, SIPA1L1, SIPA1L2, SIPA1L3, SIRAL1, SIRAL2, SIRPA, SIRPB1, SIRPB2, SIRPD, SIRT1, SIRT2, SIRT3, SIRT4, SIRT5, SIRT6, SIRT7, SIT1, SIVA1, SIX2,
SIX4, SIX5, SIX6, SKA1, SKA2, SKA3, SKAP1, SKAP2, SKI, SKIC2, SKIC3, SKIC8, SKIDA1, SKOR1, SKOR2, SKP1, SKP2, SLA, SLAIN1, SLAIN2, SLAMF6, SLAMF7, SLAMF9, SLBP, SLC10A1,
SLC10A2, SLC10A3, SLC10A4, SLC10A7, SLC11A1, SLC11A2, SLC12A2, SLC12A3, SLC12A4, SLC12A5, SLC12A6, SLC12A7, SLC12A8, SLC12A9, SLC13A3, SLC13A4, SLC14A2, SLC15A1, SLC15A2, SLC15A4, SLC15A5, SLC16A1, SLC16A11, SLC16A12, SLC16A14,
SLC16A2, SLC16A3, SLC16A4, SLC16A5, SLC16A6, SLC16A7, SLC16A9, SLC17A4, SLC17A5, SLC17A6, SLC17A7, SLC17A8, SLC18A2, SLC18B1, SLC19A1, SLC19A2, SLC19A3, SLC1A1, SLC1A2, SLC1A3, SLC1A4, SLC1A5, SLC1A6, SLC20A1, SLC20A2,
SLC22A15, SLC22A16, SLC22A17, SLC22A2, SLC22A23, SLC22A24, SLC22A25, SLC22A3, SLC22A5, SLC22A9, SLC23A1, SLC23A3, SLC24A1, SLC24A2, SLC24A3, SLC24A4, SLC25A1, SLC25A10, SLC25A11, SLC25A12, SLC25A13, SLC25A14, SLC25A15, SLC25A16, SLC25A17,
SLC25A18, SLC25A2, SLC25A20, SLC25A21, SLC25A22, SLC25A23, SLC25A24, SLC25A25, SLC25A26, SLC25A27, SLC25A28, SLC25A29, SLC25A3, SLC25A31, SLC25A32, SLC25A33, SLC25A36, SLC25A37, SLC25A38, SLC25A4, SLC25A40, SLC25A41, SLC25A42, SLC25A44, SLC25A45,
SLC25A46, SLC25A47, SLC25A5, SLC25A51, SLC25A52, SLC25A6, SLC26A10P, SLC26A11, SLC26A2, SLC26A6, SLC26A7, SLC26A8, SLC26A9, SLC27A1, SLC27A2, SLC27A3, SLC27A4, SLC27A6, SLC28A1, SLC28A2, SLC28A3, SLC29A1, SLC29A2, SLC29A3, SLC29A4,
SLC2A1, SLC2A11, SLC2A12, SLC2A13, SLC2A14, SLC2A3, SLC2A4, SLC2A4RG, SLC2A5, SLC2A6, SLC2A8, SLC30A1, SLC30A2, SLC30A3, SLC30A4, SLC30A5, SLC30A6, SLC30A7, SLC30A8, SLC30A9, SLC31A1, SLC31A2, SLC32A1, SLC33A1, SLC33A2,
SLC34A1, SLC35A1, SLC35A2, SLC35A4, SLC35A5, SLC35B1, SLC35B2, SLC35B3, SLC35B4, SLC35D1, SLC35D2, SLC35D4, SLC35E1, SLC35E2A, SLC35E2B, SLC35E3, SLC35E4, SLC35F1, SLC35F3, SLC35F4, SLC35F5, SLC35F6, SLC35G2, SLC35H1, SLC36A1,
SLC36A2, SLC36A4, SLC37A1, SLC37A2, SLC37A3, SLC38A1, SLC38A10, SLC38A11, SLC38A12, SLC38A2, SLC38A4, SLC38A5, SLC38A7, SLC38A9, SLC39A1, SLC39A10, SLC39A11, SLC39A13, SLC39A14, SLC39A2, SLC39A3, SLC39A4, SLC39A5, SLC39A6, SLC39A7,
SLC39A8, SLC39A9, SLC3A1, SLC3A2, SLC40A1, SLC41A1, SLC41A2, SLC41A3, SLC43A1, SLC43A2, SLC43A3, SLC44A2, SLC44A3, SLC44A5, SLC45A1, SLC45A4, SLC46A1, SLC46A2, SLC46A3, SLC47A1, SLC47A2, SLC48A1, SLC49A3, SLC49A4, SLC4A1,
SLC4A10, SLC4A11, SLC4A1AP, SLC4A2, SLC4A3, SLC4A4, SLC4A5, SLC4A7, SLC4A8, SLC4A9, SLC50A1, SLC51A, SLC51B, SLC52A1, SLC52A3, SLC5A11, SLC5A12, SLC5A2, SLC5A3, SLC5A5, SLC5A6, SLC5A9, SLC60A1, SLC60A2, SLC66A1LP,
SLC66A2, SLC66A3, SLC67A1, SLC67A2, SLC68A1, SLC6A1, SLC6A11, SLC6A12, SLC6A13, SLC6A14, SLC6A15, SLC6A16, SLC6A17, SLC6A20, SLC6A3, SLC6A6, SLC6A7, SLC6A8, SLC6A9, SLC71A1, SLC71A2, SLC71A3P, SLC75A1, SLC7A1, SLC7A10,
SLC7A11, SLC7A14, SLC7A2, SLC7A3, SLC7A4, SLC7A5, SLC7A6, SLC7A6OS, SLC7A8, SLC8A1, SLC8A2, SLC8A3, SLC8B1, SLC9A1, SLC9A2, SLC9A3, SLC9A5, SLC9A6, SLC9A7, SLC9A8, SLC9A9, SLC9B1, SLC9B1P1, SLC9B2, SLC9C1,
SLC9C2, SLC9D1, SLCO1A2, SLCO2A1, SLCO2B1, SLCO3A1, SLCO4A1, SLCO4C1, SLCO5A1, SLCO6A1, SLF1, SLF2, SLFN11, SLFN12, SLFN12L, SLFN14, SLFN5, SLIRP, SLIRP-OT1, SLIT2, SLIT3, SLITRK1, SLITRK2, SLITRK3, SLITRK4,
SLITRK5, SLITRK6, SLK, SLMAP, SLN, SLTM, SLU7, SLURP1, SLX1B, SLX4, SLX4IP, SLX9, SMAD1, SMAD2, SMAD3, SMAD4, SMAD5, SMAD7, SMAD9, SMAGP, SMAP1, SMAP2, SMARCA1, SMARCA2, SMARCA4,
SMARCA5, SMARCAD1, SMARCAL1, SMARCB1, SMARCC1, SMARCC2, SMARCD1, SMARCD2, SMARCD3, SMARCE1, SMC1A, SMC2, SMC3, SMC4, SMC5, SMC6, SMCO2, SMCO4, SMCR8, SMDT1, SMG1, SMG5, SMG6, SMG7, SMG8,
SMG9, SMIM11, SMIM14, SMIM19, SMIM20, SMIM23, SMIM29, SMIM7, SMIM8, SMN1, SMN2, SMNDC1, SMO, SMOC1, SMOX, SMPD1, SMPD2, SMPD3, SMPD4, SMPDL3A, SMPDL3B, SMR3A, SMS, SMTN, SMTNL1,
SMTNL2, SMU1, SMUG1, SMYD1, SMYD2, SMYD3, SMYD4, SMYD5, SNAI1, SNAI2, SNAI3, SNAP23, SNAP25, SNAP29, SNAP47, SNAP91, SNAPC2, SNAPC3, SNAPC4, SNAPC5, SNAPIN, SNCA, SNCAIP, SNCB, SNCG,
SND1, SNED1, SNF8, SNHG32, SNIP1, SNN, SNORC, SNPH, SNRK, SNRNP200, SNRNP25, SNRNP27, SNRNP35, SNRNP40, SNRNP48, SNRNP70, SNRPA, SNRPA1, SNRPB, SNRPB2, SNRPC, SNRPD1, SNRPD2, SNRPD3, SNRPE,
SNRPF, SNRPG, SNTA1, SNTB1, SNTB2, SNTG2, SNU13, SNUPN, SNURF, SNW1, SNX1, SNX10, SNX11, SNX12, SNX13, SNX14, SNX15, SNX16, SNX17, SNX18, SNX19, SNX20, SNX21, SNX22, SNX25,
SNX27, SNX29, SNX3, SNX30, SNX31, SNX32, SNX33, SNX4, SNX5, SNX6, SNX7, SNX8, SNX9, SOAT1, SOAT2, SOBP, SOCS1, SOCS2, SOCS3, SOCS4, SOCS5, SOCS6, SOCS7, SOD1, SOD2,
SON, SORBS1, SORBS2, SORBS3, SORCS1, SORCS3, SORD, SORL1, SORT1, SOS1, SOS2, SOST, SOWAHA, SOWAHB, SOWAHC, SOX1, SOX10, SOX11, SOX13, SOX15, SOX17, SOX2, SOX3, SOX30, SOX4
